small thyroid gland
Mus musculus (genes given as human orthologs), Harmonizome dataset MPO Gene-Phenotype Associations

reduced size of the endocrine gland located in the front and to the sides of the upper part of the trachea, and which secretes thyroid hormone and calcitonin (Mammalian Phenotype Ontology, MP_0002951)

Link: http://www.informatics.jax.org/searches/Phat.cgi?id=MP:0002951
Set type: phenotype
Association: gene-phenotype associations from phenotyping studies of knockout mice
Measurement: association by various assays depending on phenotype

Genes (13):
HOXA3, CHRD, TPO, THRA, NKX2-1, FBLN1, SERP1, ECE1, EYA1, PAX8, PAX3, TSHR, PROP1
